Gene list: Cell cycle WP1393
Species: Danio rerio
Database: FishEnrichr library WikiPathways 2018
Set type: genes taking part in a curated pathway

Genes (85):
- ccnb1 (cyclin B1)
- rbl1 (retinoblastoma-like 1 (p107))
- e2f5 (E2F transcription factor 5)
- ccne2 (cyclin E2)
- cdc25b (cell division cycle 25B)
- ccnb3 (cyclin B3)
- ube2f (ubiquitin-conjugating enzyme E2F (putative))
- tgfb1a (transforming growth factor, beta 1a)
- cdc7 (cell division cycle 7 homolog (S. cerevisiae))
- orc4 (origin recognition complex, subunit 4)
- mad1l1 (mitotic arrest deficient 1 like 1)
- abl1 (ABL proto-oncogene 1, non-receptor tyrosine kinase)
- cdk6 (cyclin dependent kinase 6)
- hdac1 (histone deacetylase 1)
- cdk1 (cyclin dependent kinase 1)
- cdk2 (cyclin dependent kinase 2)
- rb1 (retinoblastoma 1)
- smad3b (SMAD family member 3b)
- chek2 (checkpoint kinase 2)
- ywhag2 (3-monooxygenase/tryptophan 5-monooxygenase activation protein, gamma polypeptide 2)
- espl1 (extra spindle pole bodies like 1, separase)
- ep300a (EP300 lysine acetyltransferase a)
- ccnd3 (cyclin D3)
- ccnb2 (cyclin B2)
- mcm6 (minichromosome maintenance complex component 6)
- orc6 (origin recognition complex, subunit 6)
- ccna1 (cyclin A1)
- tp53 (tumor protein p53)
- mcm5 (minichromosome maintenance complex component 5)
- pttg1 (PTTG1 regulator of sister chromatid separation, securin)
- orc5 (origin recognition complex, subunit 5)
- cdc6 (cell division cycle 6 homolog (S. cerevisiae))
- prkdc (protein kinase, DNA-activated, catalytic subunit)
- bub3 (BUB3 mitotic checkpoint protein)
- gsk3ba (glycogen synthase kinase 3 beta, genome duplicate a)
- hdac5 (histone deacetylase 5)
- skp2 (S-phase kinase-associated protein 2, E3 ubiquitin protein ligase)
- hdac4 (histone deacetylase 4)
- pcna (proliferating cell nuclear antigen)
- mcm2 (minichromosome maintenance complex component 2)
- bub1bb (BUB1 mitotic checkpoint serine/threonine kinase Bb)
- mpeg1.1 (macrophage expressed 1, tandem duplicate 1)
- chek1 (checkpoint kinase 1)
- ccnd2a (cyclin D2, a)
- orc1 (origin recognition complex, subunit 1)
- plk1 (polo-like kinase 1 (Drosophila))
- mad2l2 (mitotic arrest deficient 2 like 2)
- pkmyt1 (protein kinase, membrane associated tyrosine/threonine 1)
- ccna2 (cyclin A2)
- e2f3 (E2F transcription factor 3)
- cdc20 (cell division cycle 20 homolog)
- tbc1d8 (TBC1 domain family member 8)
- mad2l1 (MAD2 mitotic arrest deficient-like 1 (yeast))
- tfdp1a (transcription factor Dp-1, a)
- e2f4 (E2F transcription factor 4)
- cdk4 (cyclin dependent kinase 4)
- ell (elongation factor for RNA polymerase II)
- e2f6 (E2F transcription factor 6)
- cdc45 (CDC45 cell division cycle 45 homolog (S. cerevisiae))
- cdc14ab (cell division cycle 14Ab)
- hdac8 (histone deacetylase 8)
- atr (ATR checkpoint kinase)
- cdkn1a (cyclin dependent kinase inhibitor 1A)
- hdac3 (histone deacetylase 3)
- hdac6 (histone deacetylase 6)
- cdkn2 (cyclin dependent kinase inhibitor 2)
- orc3 (origin recognition complex, subunit 3)
- cdc14b (cell division cycle 14B)
- smc1a (structural maintenance of chromosomes 1A)
- bub1 (BUB1 mitotic checkpoint serine/threonine kinase)
- cdh1 (cadherin 1, type 1, E-cadherin (epithelial))
- cdkn1bb (cyclin dependent kinase inhibitor 1Bb)
- ccne1 (cyclin E1)
- smad4a (SMAD family member 4a)
- kitlga (kit ligand a)
- mcm4 (minichromosome maintenance complex component 4)
- ywhag1 (3-monooxygenase/tryptophan 5-monooxygenase activation protein, gamma polypeptide 1)
- ccnh (cyclin H)
- wee1 (WEE1 G2 checkpoint kinase)
- kitlgb (kit ligand b)
- e2f2 (E2F transcription factor 2)
- mcm3 (minichromosome maintenance complex component 3)
- mdm2 (MDM2 proto-oncogene)
- e2f1 (E2F transcription factor 1)
- gadd45ab (growth arrest and DNA damage inducible alpha b)
